Organism: Homo sapiens
Source: Enrichr library DisGeNET
Set type: genes associated with a disease
Resource: https://www.disgenet.org

Genes (1102):
ABCB1, ABCB6, ABCC1, ABCC3, ACKR3, ACP5, ACTA2, ACTG2, ACTR2, ACYP2, AD5, ADAM17, ADAM9, ADAMTS1, ADAMTS2, ADAMTS3, ADAMTS4, ADAMTS6, ADM, ADRB2, AGPAT2, AGTR1, AKT1, AKT2, ALB,
ALDH1A1, ALDOA, ALOX5, ALPL, ALX1, AMBN, AMOT, ANGPTL2, ANPEP, ANXA1, ANXA2, ANXA5, APAF1, APC, APCDD1, APEX1, APOD, APRT, AQP1, AREG, ARG2, ARHGAP24, ARHGAP35, ARPC1A, ARR3,
ASS1, ATF4, ATG16L1, ATG7, ATIC, ATM, ATN1, ATR, ATRX, AURKA, AURKB, AXL, B2M, BAG1, BAG6, BAP1, BAX, BCAR4, BCL2, BCL2L1, BCL2L11, BCL6, BCOR, BECN1, BGLAP,
BGN, BHLHE41, BIRC2, BIRC3, BIRC5, BIRC7, BLCAP, BMI1, BMP2, BMP3, BMP6, BMP7, BMPR2, BNIP3, BPHL, BRCA2, BRD4, BRD7, BSG, BTF3P11, BUB3, BUD31, BZW2, CA8, CA9,
CALCA, CALM1, CALM2, CALM3, CALML3, CAMK2A, CAPRIN1, CARM1, CASC2, CASP3, CASP8, CASP9, CASR, CAT, CAV1, CAV2, CBFA2T3, CBLL2, CCDC80, CCK, CCL2, CCL3, CCL5, CCN1, CCN2,
CCN3, CCN4, CCNA2, CCNB1, CCNB3, CCNC, CCND1, CCND3, CCNE1, CCNG1, CCR5, CD109, CD14, CD163, CD274, CD276, CD28, CD36, CD44, CD46, CD47, CD6, CD63, CD86, CD99,
CDC123, CDC20, CDC27, CDC5L, CDCA5, CDH11, CDH2, CDK1, CDK11A, CDK11B, CDK19, CDK4, CDK5, CDK5R1, CDK6, CDK8, CDKN1A, CDKN1B, CDKN2A, CDKN2B, CDKN2D, CDKN3, CEBPA, CERNA3, CES2,
CFLAR, CHEK1, CHEK2, CHPT1, CHST2, CIB1, CIP2A, CISH, CITED2, CKAP4, CLIC4, CLU, CMA1, CMTM8, CNN1, CNOT1, CNTN2, COIL, COL18A1, COL1A1, COL1A2, COMMD3-BMI1, COPS3, COTL1, CPQ,
CRADD, CREB1, CRIP1, CRYAB, CSAG2, CSF2, CSF3, CSN3, CSRP3, CTAG1A, CTAG1B, CTCF, CTLA4, CTNNB1, CTSB, CTSD, CTSK, CTSL, CUL1, CUL4A, CXADR, CXADRP1, CXCL12, CXCL16, CXCL6,
CXCL8, CXCR1, CXCR3, CXCR4, CYC1, CYP27B1, CYP2B6, CYP3A4, DAPK1, DCC, DCLRE1C, DCN, DCTN2, DCTN6, DDIT3, DDX3X, DDX46, DEK, DES, DHDDS, DHFR, DHX9, DIABLO, DIRAS3, DKK1,
DKK3, DNASE1L3, DOCK4, DRAM1, DSPP, DTX1, DTYMK, DUSP1, DYRK1B, E2F1, E2F2, E2F3, E2F6, EBF2, ECT2, EDA, EDN1, EDNRA, EDNRB, EEF1A2, EFEMP1, EFEMP2, EFNA1, EFNB1, EGF,
EGFR, EGR1, EGR2, EIF2AK2, EIF2AK3, EIF2S1, EIF3A, EMILIN1, ENDOG, ENG, EPAS1, EPHA2, EPHA7, EPHB2, ERBB2, ERBB3, ERBB4, ERCC1, ERCC2, ERCC3, ERCC4, ERCC5, ERVK-11, ERVK-19, ESPL1,
ESR1, ESR2, ESRRA, ETS2, EWSAT1, EWSR1, EXT1, EXT2, EZH2, EZR, F2RL3, FADD, FANCM, FAS, FAU, FBN1, FBXW11, FBXW7, FCN2, FDPS, FENDRR, FGF1, FGF13, FGF2, FGFR1,
FGFR2, FGFR3, FGFR4, FGR, FHL2, FLT1, FLT4, FN1, FOLR1, FOS, FOSL2, FOXC2, FOXC2-AS1, FOXM1, FOXO1, FOXP1, FOXP2, FOXP4, FOXR1, FPGS, FPR2, FSD1, FSD1L, FTL, FXYD6,
FZD1, FZD5, GADD45A, GAS5, GATA1, GC, GCHFR, GDE1, GDF10, GDF2, GFAP, GH1, GHR, GHRHR, GJA8, GLB1, GLDC, GLI1, GLI2, GLI3, GNAS, GNL3, GOPC, GPI, GPNMB,
GPR68, GRM1, GRM4, GRM5, GSK3B, GSN, GSTK1, GSTM1, GSTP1, GSTT1, H2AX, HAL, HAS2, HAS2-AS1, HAS3, HBP1, HDAC1, HDAC5, HDAC9, HES1, HES4, HEY1, HGF, HIC1, HIF1A,
HLA-DOA, HLA-DRB1, HLA-DRB4, HMGA1, HMGA2, HMGB1, HMGN5, HMOX1, HNF1A-AS1, HOTAIR, HOXA11-AS, HOXB7, HOXC8, HPGDS, HRAS, HSD11B1, HSD11B2, HSD17B10, HSF1, HSP90AA1, HSP90B1, HSPA4, HSPA5, HSPB1, HSPB2,
HSPB3, HTC2, HUWE1, HVCN1, IBSP, ICAM1, ICMT, IDH1, IDH2, IER3, IFI27, IFNA1, IFNA13, IFNG, IFT38, IGF1, IGF1R, IGF2, IGF2BP1, IGF2BP3, IGF2R, IGFBP3, IGFBP5, IGFBP7, IGHG3,
IL10, IL11, IL11RA, IL12A, IL12B, IL15, IL17A, IL17RA, IL1A, IL1B, IL1R1, IL2, IL3, IL6, IL6R, ILK, IMP3, IMPDH2, ING1, ING4, IRF8, IRS1, IRX1, ITGA2, ITGA4,
ITGA6, ITGAV, ITGB1, ITGB3, JAG1, JTB, JUN, KCNA3, KCNH1, KCNIP4, KCNMA1, KCNMB4, KDM4D, KDR, KIF22, KISS1, KIT, KITLG, KLF4, KLF6, KLRC4-KLRK1, KLRK1, KRAS, KRT19, KYNU,
L1CAM, LGALS3, LIF, LIMA1, LIMK1, LINC00328, LINC00901, LMNA, LOX, LPAR1, LPAR5, LPL, LRP1, LRP5, LSAMP, LUCAT1, LUM, LZIC, MACC1, MALAT1, MAP1LC3B, MAP2K1, MAP2K3, MAP2K4, MAP3K10,
MAP3K5, MAPK1, MAPK14, MAPK3, MAPK7, MAPK8, MAPK8IP1, MBD2, MCAT, MCL1, MCTS1, MDK, MDM2, MDM4, MECP2, MED19, MEG3, MEN1, MET, MFN2, MIA, MIB1, MICA, MICB, MID1,
MIF, MIR100, MIR106A, MIR106B, MIR107, MIR122, MIR125A, MIR126, MIR129-2, MIR130B, MIR132, MIR133B, MIR135B, MIR137, MIR139, MIR140, MIR142, MIR143, MIR144, MIR145, MIR148A, MIR150, MIR151A, MIR155, MIR15A,
MIR17HG, MIR181A2, MIR181C, MIR182, MIR183, MIR187, MIR190A, MIR191, MIR192, MIR193A, MIR195, MIR196A1, MIR196B, MIR199A1, MIR199A2, MIR199B, MIR19A, MIR200B, MIR200C, MIR202, MIR203A, MIR205, MIR206, MIR208B, MIR20A,
MIR21, MIR210, MIR212, MIR214, MIR215, MIR216A, MIR217, MIR22, MIR221, MIR223, MIR23A, MIR24-1, MIR25, MIR26B, MIR27A, MIR29A, MIR29B1, MIR300, MIR302A, MIR302B, MIR30A, MIR31, MIR320A, MIR326, MIR328,
MIR330, MIR335, MIR33A, MIR33B, MIR340, MIR342, MIR34A, MIR34B, MIR34C, MIR373, MIR375, MIR376C, MIR377, MIR378A, MIR382, MIR3928, MIR410, MIR421, MIR4262, MIR448, MIR449A, MIR449C, MIR451A, MIR454, MIR486-1,
MIR488, MIR489, MIR490, MIR491, MIR492, MIR497, MIR503, MIR504, MIR506, MIR519D, MIR542, MIR564, MIR577, MIR598, MIR635, MIR643, MIR646, MIR664A, MIR874, MIR93, MIR96, MIRLET7D, MKI67, MMP1, MMP12,
MMP13, MMP14, MMP16, MMP2, MMP7, MMP9, MNAT1, MPST, MSC, MSH3, MSN, MST1R, MSTO1, MSX2, MT-ATP6, MT-CO2, MT-ND1, MT-TL1, MT2A, MTA1, MTAP, MTBP, MTDH, MTHFR, MTNR1A,
MTOR, MUC4, MUL1, MVP, MYC, MYCN, MYOCD, NANS, NCOA2, NCOA3, NDC80, NDRG1, NEAT1, NES, NEU1, NEURL1, NF2, NFIB, NFKB1, NGDN, NHERF1, NKD1, NME1, NMS, NNT-AS1,
NOB1, NOTCH1, NPM1, NPPB, NPY, NR0B2, NR1H3, NR1I2, NR1I3, NR3C1, NRP2, NSD2, NSD3, NTRK1, OAT, OBP2A, ODC1, OPN1SW, OXA1L, OXT, OXTR, P2RX7, P2RY2, P3H3, P4HTM,
PAEP, PAQR3, PARG, PARP1, PAWR, PAX1, PAX3, PAX4, PAX6, PCAT1, PCNA, PCYT1A, PDCD5, PDGFA, PDGFB, PDGFRA, PDGFRB, PDLIM7, PDXP, PEDS1, PEDS1-UBE2V1, PENK, PGC, PHC3, PHEX,
PHGDH, PHLDA1, PHLDA2, PIEZO1, PIK3CA, PIK3CB, PIK3CD, PIK3CG, PKD1, PKLR, PKM, PLAAT3, PLAT, PLAU, PLAUR, PLEKHO1, PLG, PLK1, PLK2, PMCH, PML, PMP22, PNPLA2, POLA1, POU2F1,
POU5F1, PPARG, PPARGC1A, PPIG, PPP1R11, PPP3CA, PRAME, PRAP1, PRB2, PRDM2, PRDX2, PRKAR1A, PRKCG, PRKDC, PRKN, PRMT6, PRND, PRNP, PROM1, PSMA6, PSMD9, PTEN, PTGDS, PTGS2, PTH,
PTH1R, PTHLH, PTK2, PTPN6, PTPRU, PTPRZ1, PTRH1, PTTG1IP, PVT1, PWAR4, PXN, RAB22A, RAB27B, RAC1, RAD51, RAF1, RANBP1, RAPH1, RARA, RASAL1, RASGRF1, RASSF1, RB1, RB1CC1, RBPJ,
RCBTB1, RDX, RECK, RECQL, RECQL4, RECQL5, REG1A, RELA, REV3L, RFC1, RFC2, RGS1, RHAG, RHOA, RNU1-1, RNU1-4, ROCK1, ROCK2, ROR2, RPE65, RPL7A, RPS19, RPS3, RPS6KA3, RRP12,
RSF1, RTEL1, RUNX2, S100A1, S100A12, S100A2, S100A4, S100A6, S100A8, S100A9, S100B, SAA4, SALL4, SASH1, SATB1, SATB2, SATB2-AS1, SCPEP1, SDC1, SDC2, SDC4, SDHC, SEMA4D, SEMA6A, SEMA6D,
SERPINE1, SERPINF1, SESN2, SETD2, SFRP2, SGSM3, SH3GL1, SHOX, SIRT1, SIRT7, SIX1, SKA1, SKP2, SLC12A1, SLC12A9, SLC16A1, SLC19A1, SLC22A3, SLC25A3, SLC2A1, SLC2A4, SLC3A2, SLCO1B1, SLCO6A1, SMAD1,
SMAD2, SMAD4, SMAD7, SMARCAD1, SMN1, SMN2, SMO, SNAI1, SNAI2, SNHG1, SNHG12, SNHG15, SNORD14C, SNORD14D, SNORD14E, SNORD35B, SNRNP25, SOCS3, SOD1, SOST, SOX2, SOX2-OT, SOX4, SOX7, SP1,
SP7, SPAG8, SPARC, SPG7, SPHK1, SPOCK1, SPP1, SPRY2, SQSTM1, SRR, SRSF1, SRSF3, SSR1, SSX2, SSX2B, STAT3, STIM1, STING1, STK11, STK35, STMN1, STOML2, STS, SULT1A3, SUMO1,
SYTL2, TAC1, TACR1, TAF15, TAFAZZIN, TAM, TAS1R1, TBC1D9, TBK1, TBX18, TBX2, TBX5, TCF21, TCF7, TCHP, TDP2, TEAD1, TERT, TGFA, TGFB1, TGFB2, TGFBI, TGFBR1, THBS1, THBS3,
TIAM1, TICAM2, TIMP1, TIMP2, TIMP3, TIPARP, TMED7, TMED7-TICAM2, TMEM119, TMEM45B, TNC, TNF, TNFRSF10A, TNFRSF10B, TNFRSF11A, TNFRSF11B, TNFRSF25, TNFRSF6B, TNFSF10, TNFSF11, TNKS, TNNC1, TOP1, TOPORS, TP53,
TP63, TP73, TPR, TRADD, TRAF4, TRAF6, TRIM13, TRIM21, TRIM27, TRIM66, TRPM8, TRPS1, TSC1, TSHR, TSPAN31, TTR, TUG1, TUSC3, TUSC7, TUT1, TWIST1, TWIST2, TXN2, TXNRD1, TXNRD2,
TYMS, UBE2V1, UBXN2A, UCHL1, UCN, ULBP2, UPK3B, URGCP, USP22, USP39, UVRAG, VAMP8, VCAN, VCP, VDR, VEGFA, VEGFC, VWF, WASF3, WDR48, WDR7, WEE1, WIF1, WLS, WNT1,
WNT10B, WNT2, WNT2B, WNT5A, WNT5B, WRN, WT1, WWOX, XBP1, XIST, XPA, XPO1, XPR1, YAP1, YBX1, YWHAZ, YY1, YY1AP1, ZBTB7A, ZEB1, ZEB1-AS1, ZEB2, ZFX, ZHX2, ZNF395,
ZNRD2, ZW10

Set: Osteosarcoma
